GO term: amelogenesis
Species: Sus scrofa
Database: Gene Ontology annotations
Description: The process whose specific outcome is the formation of tooth enamel, occurring in two stages: secretory stage and maturation stage.
Identifier: GO:0097186
Synonyms: enamel development
Parent terms: is a odontogenesis of dentin-containing tooth; is a anatomical structure formation involved in morphogenesis
Child terms with annotated genes: enamel mineralization (3)
Aspect: biological process
Evidence codes: IBA biological aspect of ancestor; IEA electronic annotation

Genes annotated directly (4):
- ENAM (enamelin): involved in, IBA
- KLK5 (kallikrein related peptidase 5): involved in, IBA
- MMP20 (matrix metallopeptidase 20): involved in, IBA
- RELT (RELT TNF receptor): involved in, IBA; IEA

Genes annotated directly: involved in, IEA (5):
ASCL5 CFTR ITGB6 KLK4 SLC24A4

Further genes annotated to more specific terms (3):
AMELX FAM20A FAM20C
